microRNA set: glucocorticoid mediated signaling pathway (GO:0043402)
Species: Mus musculus
Database: miEAA, GO Annotations indirect mature

microRNAs (10):
mmu-miR-124-3p, mmu-miR-129-5p, mmu-miR-1897-5p, mmu-miR-28b, mmu-miR-28c, mmu-miR-3057-5p, mmu-miR-30e-5p, mmu-miR-362-5p, mmu-miR-425-5p, mmu-miR-5130
